# Ovarian Cysts

Organism: Homo sapiens
Source: Harmonizome dataset DisGeNET Gene-Disease Associations
Set type: disease
Association: gene-disease associations curated from genetic association studies
Measurement: genetic association by data aggregation from genome-wide association and other genetic association studies

Genes (73):
STAR GNAS NXPH2 FOXL2 AKT1 AMELY EHMT1 PIK3CA AGTR2 MS4A1 TMOD1 PRKN BRCA1 NTHL1 PTGS1 VEGFA CTU1 RNASE3 ALKBH1 ESR1 COASY IHH TIMD4 TMEM59L INSR
LTF LHB GABRA1 CDH3 MTOR GKN1 PTGER4 OFD1 SFRP4 TH CYP19A1 PTEN C1QB MMP1 AHR PTGS2 ATP6V0D2 PEX14 AKT2 CACNB3 MFAP2 REN STK11 FLT1 NMT2
NFKB1 IL6 MADCAM1 CFD MAGOHB TMBIM4 MMP2 F7 NR2F1 POMC CYP17A1 ANG RAF1 RPL5 MMP9 GPR34 IARS2 FGD2 FSHR ILK COL11A1 FKBP10 SHBG

Link: https://www.disgenet.org/browser/0/1/0/C0029927
